Organism: Homo sapiens
Source: Alliance of Genome Resources disease annotations
Evidence codes: IAGP association of genotype and phenotype; IEA electronic annotation

Associated genes (3):
- ANAPC1 (anaphase promoting complex subunit 1): implicated, IAGP
- CRIPT (CXXC repeat containing interactor of PDZ3 domain): implicated, IAGP
- RECQL4 (RecQ like helicase 4): implicated, IAGP PMID:10678659; IAGP | implicated via orthology, IEA based on Recql4 (Mmu)

Disease: Rothmund-Thomson syndrome
A skin disease characterized by poikiloderma, congenital bone defects, and an increased risk of osteosarcoma in childhood and skin cancer later in life that has material basis in homozygous or compound heterozygous mutation in the DNA helicase gene RECQL4 on chromosome 8q24.
Identifier: DOID:2732
Synonyms: congenital poikiloderma; poikiloderma congenitale; poikiloderma congenitale of Rothmund-Thomson; poikiloderma congenitales; poikiloderma of Rothmund Thomson; Rothmund-Thomson poikiloderma
Parent terms: is a syndrome; is a Skin Abnormalities; is a Infant, Newborn, Diseases; is a Genetic Skin Diseases; is a DNA Repair-Deficiency Disorders
Child terms with annotated genes: rapadilino syndrome (1)
